Disease: Metabolic Syndrome
Species: Mus musculus
Database: Rat Genome Database disease ontology annotations
Description: A cluster of metabolic risk factors for CARDIOVASCULAR DISEASES and TYPE 2 DIABETES MELLITUS. The major components of metabolic syndrome X include excess ABDOMINAL FAT; atherogenic DYSLIPIDEMIA; HYPERTENSION; HYPERGLYCEMIA; INSULIN RESISTANCE; a proinflammatory state; and a prothrombotic (THROMBOSIS) state. (from AHA/NHLBI/ADA Conference Proceedings, Circulation 2004; 109:551-556)
Identifier: DOID:9006646
Synonyms: Cardiovascular Syndromes, Metabolic; dysmetabolic syndrome X; Insulin Resistance Syndrome X; Metabolic Cardiovascular Syndrome; Metabolic Syndrome X; Reaven syndrome X
Parent terms: is a disease of metabolism; is a syndrome; is a Insulin Resistance
Child terms with annotated genes: abdominal obesity-metabolic syndrome (22)
Evidence codes: EXP inferred from experiment; IAGP association of genotype and phenotype; IDA direct assay; IEP expression pattern; IMP mutant phenotype; ISO sequence orthology

Genes annotated directly (156):
- Ldlr: ameliorates, IEP PMID:31353547
- Soat2: susceptibility, ISO PMID:14557872
- Nr1i2: ISO from CTD PMID:20869355
- Pde9a: treatment, IMP PMID:34618683
- Lipe: IEP PMID:29684438
- G6pc1: ameliorates, ISO PMID:27821167
- Gch1: treatment, ISO PMID:34200262
- Lrpap1: susceptibility, ISO PMID:14557872
- Fabp2: ISO PMID:16919542
- Hmgcr: ISO PMID:19461650 | ameliorates, IEP PMID:31353547; ISO PMID:27821167
- Ghrl: ISO PMID:16204371; ISO PMID:18552255; ISO PMID:18996292
- Gsn: severity, IMP PMID:29684438
- Sirt1: ISO from CTD PMID:20068143; ISO PMID:25356430 | treatment, ISO PMID:21514307
- Pparg: ISO PMID:16183630; ISO PMID:16186413 | ameliorates, IEP PMID:31353547
- Icam1: ISO PMID:19394054
- Ephx2: ISO PMID:22007192
- Cyp11b2: susceptibility, ISO PMID:17261471
- Reg1 (regenerating islet-derived 1): treatment, ISO PMID:21685239
- Mtmr9: ISO PMID:21796137
- Cela2a: ISO from CTD PMID:31358993
- Il6ra: susceptibility, ISO PMID:16817825
- Insr (insulin receptor): ameliorates, IEP PMID:31353547
- Inppl1 (inositol polyphosphate phosphatase-like 1): ISO from CTD PMID:15220217; ISO PMID:15220217
- Fto (FTO alpha-ketoglutarate dependent dioxygenase): ISO PMID:21796137; ISO PMID:32061761
- Cd40lg (CD40 ligand): ISO PMID:16423632; ISO PMID:20006362
- Irs1: ISO PMID:10842668 | ameliorates, IDA PMID:31353547
- Serpine1 (serine (or cysteine) peptidase inhibitor, clade E, member 1): treatment, ISO PMID:26084260
- Ciita: ISO PMID:17183695
- Apom: ISO PMID:19539616
- Lrp6: ISO PMID:17332414
- Rbp4: ISO PMID:19339013 | disease progression, ISO PMID:19003725
- Acadvl: treatment, ISO PMID:25191539
- Scg3: ISO PMID:21796137
- Lep: ISO from CTD PMID:16793964; ISO PMID:19462476; ISO PMID:25380250
- Nnmt: ISO PMID:25719492
- Irs2: ameliorates, IEP PMID:31353547
- Fabp4: ISO PMID:16919044
- Slc27a1: susceptibility, IAGP PMID:16611988
- C3: ISO PMID:16488421
- Scd1: ameliorates, IEP PMID:31353547; ISO PMID:27821167
- Fadd: ISO PMID:23657904
- Hmga1: ISO from CTD PMID:23512162
- Agt: ISO PMID:17260464
- Thbd: ISO PMID:16567841
- Htr2c: ISO from CTD PMID:17632216
- Cck: ISO PMID:17443025
- Mttp: ISO from ClinVar PMID:25741868
- Nr1i3: ISO from CTD PMID:20869355
- Agtr1a: susceptibility, ISO PMID:17211857
- Prl: ISO PMID:16303834
- Fgf15: EXP from CTD PMID:28673684
- Tlr2: ameliorates, ISO PMID:32151955
- Lbp: ISO from CTD PMID:23349936
- Gpr17: ISO from CTD PMID:34144038
- Pon1: ISO PMID:14602783; ISO from CTD PMID:21573798
- Vcam1: ISO PMID:18718174
- Gckr: ISO PMID:19861489
- Map2k2: ISO PMID:26956845
- Trib3: ISO from CTD PMID:18497449
- Fgf21: treatment, IDA PMID:25306889
- Shbg: ISO from CTD PMID:16968811; ISO PMID:17884445
- Pla2g7 (phospholipase A2, group VII (platelet-activating factor acetylhydrolase, plasma)): ISO PMID:21172452
- Igf2: ISO PMID:18418699
- Atp12a: ISO PMID:23320804
- Itgav: ISO PMID:16784924
- Alpl: susceptibility, ISO PMID:16249437
- Adipoq: IMP PMID:21976521; ISO from CTD PMID:16793964; ISO PMID:17893004; 2 more
- Ucp3: treatment, ISO PMID:11934685
- Bche: ISO PMID:15907830
- Selp: ISO PMID:19061719
- Nr1h3: ameliorates, ISO PMID:27821167
- Ppara: ISO PMID:11934685 | ameliorates, IEP PMID:31353547
- Gcg: ameliorates, IEP PMID:31353547
- Hnf4a: ISO PMID:16804065
- Lta4h: ISO PMID:29067980
- Gpx3: ISO PMID:24819036
- Hsd11b1: ISO PMID:14697232 | disease progression, ISO PMID:23007990 | susceptibility, ISO PMID:21622477; ISO PMID:23869418; ISO PMID:28750217
- Dgat1: treatment, IMP PMID:21990351
- Il18: ISO from CTD PMID:16644639; ISO PMID:19717152 | treatment, ISO PMID:24456735
- Slc2a4: ameliorates, IEP PMID:31353547
- Cst3: ISO PMID:19887833
- Fas (Fas cell surface death receptor): ISO PMID:11934685
- Acat2: susceptibility, ISO PMID:14557872
- Mir122: ISO PMID:27899485
- Chek2: ISO PMID:25129990
- Neil1: ISO from CTD PMID:16446448
- Pck1: ameliorates, ISO PMID:27821167
- Tnfrsf1a: ISO PMID:17200772
- Sim1: ISO from ClinVar
- Ucp2: ISO PMID:11934685
- Ppargc1a: ISO PMID:20383225
- Cfb: ameliorates, ISO PMID:28739975
- Cd163: susceptibility, ISO PMID:31027316
- Akp3: IMP PMID:23569246
- Hp: ISO PMID:17007284 | treatment, ISO PMID:20508159
- Retn: ISO PMID:17598818; ISO from CTD PMID:18328350
- Pla2g6: ISO PMID:21172452
- Ccl2: ISO from CTD PMID:16188961
- Hdac3: ISO PMID:21763752
- Il6 (interleukin 6): ISO from CTD PMID:16644639
- Prkaa2: ameliorates, IEP PMID:31353547
- Sod2: treatment, IEP PMID:28875871
- Ccl5: ISO PMID:19905967
- Gck (glucokinase): ameliorates, IEP PMID:31353547
- Idh2: susceptibility, IMP PMID:31064654
- G6pdx: ISO PMID:19374165 | treatment, ISO PMID:24868532
- Tnf: treatment, ISO PMID:24441717
- Slc2a1: ameliorates, IEP PMID:31353547
- Bglap: ISO PMID:21760737
- Pla2g4a: ISO PMID:21172452
- Lepr: ISO PMID:10901178; ISO PMID:28746409; ISO PMID:32710530
- Gstm1: ISO PMID:29452132
- Ngf: ISO PMID:11935372
- Nos3: ISO from CTD PMID:12947532; ISO from ClinVar PMID:28361419; ISO PMID:29127233 | treatment, ISO PMID:28967023
- Atm: IDA PMID:17084711
- Capn10: ISO PMID:16546286
- Srebf1: ISO PMID:11934685 | ameliorates, IEP PMID:31353547 | disease progression, IEP PMID:29173234
- Apoa5 (apolipoprotein A-V): susceptibility, ISO PMID:18789138
- Dio2: ISO PMID:18198294
- Cyp7a1: ameliorates, IEP PMID:31353547
- Tgfb1: ISO PMID:18692559
- Hbb-b1: ISO PMID:33073963
- Ddr1: IMP PMID:32360427
- Mlxipl: ameliorates, ISO PMID:27821167
- Abca1: susceptibility, ISO PMID:17287470
- Fasn: IEP PMID:29684438 | ameliorates, IEP PMID:31353547; ISO PMID:27821167
- Crp: ISO from CTD PMID:16644639; ISO PMID:21357282
- Nampt: ISO PMID:15922301; ISO PMID:17556870
- Ggt1: ISO PMID:24847614 | susceptibility, ISO PMID:17095717
- Trf: susceptibility, ISO PMID:17416791
- Cd36: ISO PMID:18305138; ISO PMID:9916795
- Cyba: ISO PMID:16741160
- Hgf: ISO PMID:15713721
- Acacb: IEP PMID:29684438
- Plat: ISO PMID:18249307
- Apoc3: ISO PMID:16298371 | susceptibility, ISO PMID:17416293
- Nox1: ISO PMID:16380495
- Apoa2: ISO PMID:19817643
- Aldoa: ISO PMID:21890532
- Ptgs2: ISO PMID:17883899
- Apoa1: ISO PMID:17217166; ISO PMID:21410987
- Igfbp2: ISO PMID:16915540
- Pcsk9: ameliorates, IEP PMID:31353547
- Bdnf: ISO PMID:11935372
- Acaca: IEP PMID:29684438 | ameliorates, ISO PMID:27821167
- Vwf (Von Willebrand factor): ISO PMID:16764036
- Lmna: ISO PMID:15205219
- Serpina12: treatment, ISO PMID:16030142
- Hmox1: treatment, ISO PMID:22193921
- Apob: ISO PMID:16828905
- Adrb2: ISO from GAD PMID:15118671 | susceptibility, ISO PMID:14557466
- Vegfa: ISO PMID:22206010
- F3: ISO PMID:12417540
- Lipg: ISO PMID:16354105
- Ins2: ISO from CTD PMID:11274935
- Kl (klotho): IMP PMID:11027545; ISO PMID:11027545

Shown not to apply (1):
- Pparg : no association, ISO PMID:18959602

Further genes annotated to more specific terms (12):
- Acsm3 (acyl-CoA synthetase medium-chain family member 3)
- Atp2a2 (ATPase, Ca++ transporting, cardiac muscle, slow twitch 2)
- Bax (BCL2-associated X protein)
- Bcl2 (B cell leukemia/lymphoma 2)
- Ctf1 (cardiotrophin 1)
- Dyrk1b (dual-specificity tyrosine phosphorylation regulated kinase 1b)
- Gucy2c (guanylate cyclase 2c)
- Lpl (lipoprotein lipase)
- Prkci (protein kinase C, iota)
- Sirt3 (sirtuin 3)
- Slc2a9 (solute carrier family 2 (facilitated glucose transporter), member 9)
- Trp53inp1 (transformation related protein 53 inducible nuclear protein 1)
